Organism: Homo sapiens
Source: ChEA3 tissue library, muscle
Content: genes co-expressed with the factor in samples of this tissue

Co-expressed genes (300):
MLH3, VCPIP1, ZNF644, ERCC6L2, MED13, TOGARAM1, ICE1, CEP350, HCFC2, BRWD1, APC, CHD9, ZNF573, SNX13, ZNF148, VPS13C, SPG11, MAP3K2, SMAD4, MYO9A, DMXL1, RB1CC1, ZFX, ERBIN, LNPEP,
KRIT1, ATG2B, FNIP1, BRD10, BIRC6, CEP192, CPLANE1, ARFGEF1, CACUL1, TTC21B, FOXN2, ELK4, XRN1, PPP6R3, PCM1, ROCK2, LMBRD2, ZNF782, IKZF2, WDR7, ZNF507, ZNF17, ZNF780B, HECTD1, ZNF484,
NHLRC2, BLTP1, ZNF776, HOOK3, SENP6, USP34, AKAP9, CEP85L, RALGAPA1, ZBED6, MGA, UBR1, SPAG9, FANCM, PHF3, AHCTF1, RANBP2, WAPL, UBE3A, ZNF417, MAP3K4, CDKAL1, RTTN, ZNF772, ARHGEF12,
ZFP30, SCAF8, SEPSECS, DYRK1A, PTPN4, CRYBG3, ZNF790, TLK2, PIKFYVE, GPATCH2L, ZNF805, DOP1A, SP4, LNPK, USP9X, PHC3, PIK3CA, TRIP12, ZNF543, ZNF407, PEX13, USP47, MORC3, KANSL1L, ATAD2B,
ALMS1, RICTOR, RBAK, LRP6, N4BP2L2, ZNF236, LTN1, ZC3H12C, ANKAR, RNF169, UBR2, POLK, HIPK3, CLOCK, CAMSAP2, TRAPPC11, ZNF606, ZBTB20, PIAS2, GIGYF2, INPP4B, ZBTB11, CEP97, TRIP11, VPS13A,
ZNF808, PCF11, HELZ, BDP1, RC3H1, TCP11L2, ZNF594, CENPC, MKLN1, PIK3R4, FBXW7, ZNF33A, GAPVD1, GPBP1L1, UBN2, RIF1, MAP4K3, KLHL24, ASH1L, TULP4, ZNF189, PGGT1B, ST7L, ZBTB37, UBR5,
USP32, ZZZ3, PHIP, SBNO1, ZNF615, VPS8, TDRD3, SWT1, ZNF248, BLTP3B, FBXL4, ZNF398, APLF, MTR, NCOA2, SETD2, ZNF451, ATRX, BARD1, ACOX1, RBM15, ELF2, CPED1, DST, NAA25,
ZNF234, DMD, AFG2A, PCMTD1, DENND4C, ATF7IP, ICE2, TPP2, JAK2, MIGA1, INTS2, ARMC8, ZNF283, SPAST, PURA, CCDC66, DCUN1D1, LCOR, ANKRD26, ZNF721, VEZT, USF3, KRR1, FGD4, TNKS,
ZNF638, ZNF460, SETX, BMPR1A, CRNKL1, SACS, ZMYM4, ARHGAP5, ZNF197, STAG1, USP37, RAPGEF6, NEK4, GDAP2, PTAR1, FBXO38, TUT4, ZNF91, DDX6, MTPAP, IBTK, ZNF577, NBEAL1, SIM1, TRAPPC8,
ATE1, NPAT, CARF, TAS2R30, RELL1, WDFY3, LONP2, ANKRD12, CDK13, HERC1, MRPS30, ZNF81, PARD3, CREBRF, KLF12, ZC3H6, ZNF441, AC003989.4, ZNF235, SPPL2A, INO80D, TTBK2, PTPRQ, CEP128, NRIP1,
STRN3, BAZ2B, BNIP2, RP11-176H8.1, ARHGAP10, ADAM20, MED13L, AC096949.1, MDN1, ANKRD17, MTREX, ZNF264, SENP5, XIAP, CEP295, OTULIN, PCNX1, METTL25, RAB11FIP1P1, BMP2KL, MTMR9, USP24, RP11-1023L17.1, ANGEL2, RSBN1L,
RP11-213G2.3, MKRN5P, LCORL, PPP1R9A, NBAS, OPA1, NOL9, YTHDC2, INVS, KMT2C, RMND5A, JMY, ZNF292, SIX4, USP15, DICER1, RBM41, GOLGA4, HIPK1, ZNF227, ZNF548, MTX3, MBNL1, RNF180, DIAPH2

Transcription factor: ZNF510 (zinc finger protein 510)
